Organism: Homo sapiens
Source: UniBind robust binding sites (part 3 of 6)
Method: ChIP-seq peaks with a well-placed motif match, within 1000 bases of a transcription start site; from most of the collection's experiments

Genes with a site, most supported first, continued:
GPT2 AC026470.3 SOD1P2 SALL1 LOC105371256 AKTIP AC007491.1 ENSG00000259923 ZNF319 CFAP20 CES4A TRADD FBXL8 LRRC36 RIPOR1 AC027682.6 PSKH1 DUS2 DDX28 NQO1 NQO1-DT RNU6-23P RPS27P26 HP PSMD7
PSMD7-DT FA2H ZNRF1 KARS1 ENSG00000166848 ENSG00000260797 NUDT7 WWOX LINC01227 HSD17B2 KLHL36 FBXO31 CYBA RNF166 ZNF778 ZNF778-DT ENSG00000197912 URAHP AC133919.2 ENSG00000183688 GLOD4 MRM3 PRPF8 AC130343.2 MNT
SPAG7 SLC13A5 PHF23 NLGN2 TMEM102 CYB5D1 NAA38 ENSG00000280046 GUCY2D KRABD2 AC135178.4 NDEL1 USP43 AC118755.2 SCO1 ADPRM ARHGAP44 ARHGAP44-AS1 AC055811.3 PEMT TVP23B SPAG5 ENSG00000227543 RPL23A SNORD42B
RPS17P3 ENSG00000290858 RAD51D AATF TADA2A ACACA NPEPPSP1 RPL23 SNORA21 MED1 KRT9 EIF1 ODAD4 STAT3 HSD17B1-AS1 PSMC3IP AC067852.5 TUBG1 RETREG3 RAMP2 RPL21P4 ENSG00000237888 CFAP97D1 HDAC5 AC003043.1
GFAP ARHGAP27 WNT9B ENSG00000263293 TBKBP1 ENSG00000263798 RSAD1 CACNA1G AC005921.2 ANKRD40 ENSG00000263199 HLF PRR11 SKA2 SMG8 GDPD1 RNU6-450P USP32 MED13 ENSG00000289293 ENSG00000265262 CYB561 POLG2 GNA13 HELZ
LINC02097 MRPL58 H3-3B TRIM47 MRPL38 PRPSAP1 SRSF2 SEC14L1 SNHG20 SCARNA16 MIR6516 IL40 ENSG00000289689 ENSG00000279692 GCGR TBCD AC130371.2 THOC1 ENSG00000263884 ENSG00000262001 EPB41L3 NDUFV2-AS1 CEP192 ENSG00000266969 RNU6-316P
NPC1 LAMA3 DSC2 ENSG00000280380 MAPRE2 SLC14A2 ENSG00000252139 DYNAPP2 ATP8B1 ZNF532 RPLP0P12 SOCS6 RNA5SP460 ENSG00000266844 GPX4 NDUFS7 MIR7850 AC092068.3 SMIM24 CACTIN AC104521.1 SH3GL1 PLIN5 ENSG00000290068 FUT5
NDUFA11 ENSG00000267740 CAPS AC104532.2 KHSRP RPL10P15 LDLR ANGPTL8 CCDC159 SWSAP1 AC024575.1 ZNF763 DHPS ENSG00000285589 MISP3 RAB8A MED26 ENSG00000141979 SMIM7 ENSG00000268790 NR2F6 BST2 BISPR SSBP4 AC010335.1
ELL CRLF1 HOMER3 ENSG00000269019 ENSG00000288837 ATP13A1 ZNF253 ENSG00000269837 ENSG00000290058 ENSG00000271049 AC020910.2 ENSG00000267786 AC005789.1 SIRT2 NFKBIB AC010605.1 IFNL4P1 DYRK1B ENSG00000187534 MAP3K10 PRX SPTBN4 RAB4B CYP2A7 HNRNPUL1
ETHE1 ZNF576 IRGQ SRRM5 ZNF283 ZNF221 ZNF227 CEACAM20 EML2 MYPOP HIF3A CALM3 PPP5D1P KPTN ENSG00000268061 NAPA LIG1 ZSWIM9 AC011466.1 KDELR1 SULT2B1 BAX SLC17A7 RNU6-841P ENSG00000269580
SPACA6 ZNF320 ENSG00000270347 ENSG00000224579 PPP6R1 KMT5C UBE2S ZNF444 DUXA ZNF211 ZNF446 AC012313.7 COLEC11 ENSG00000230515 AC012456.2 LPIN1 ASXL2 FOSL2-AS1 WDR43 EIF2AK2 ENSG00000289082 ENSG00000219391 SRBD1 PIGF CRIPT
RTN4 RPS27A CLHC1 CFAP36 AC093159.1 UGP2 RN7SL211P CEP68 AC007403.1 ANXA4 SNRPG MCEE MPHOSPH10 PRADC1 AC073046.1 REG1A THNSL2 EIF2AK3 MGAT4A TXNDC9 EIF5B ENSG00000289077 MRPS9 MRPS9-AS2 MERTK
MIR1302-3 ENSG00000287165 WASH2P ENSG00000213239 RNU4-48P PLEKHB2 ACMSD LRP1B QTMAN STAM2 AC079790.2 AC012501.2 KCNJ3 AC061961.1 CD302 AC009961.4 SLC25A12 ITGA6 OLA1 ENSG00000237380 HNRNPA3 AC079305.3 MIR4444-1 LOC124906145 PLEKHA3
MIR1258 UBE2E3 ENSG00000236153 ITPRID2 NUP35 ENSG00000291279 CLK1 MIR1302-4 CPS1 ENSG00000231017 ENSG00000289002 ATIC AC092844.1 LINC00607 DIRC3 AC021016.3 LINC01494 NHEJ1 SLC23A3 ENSG00000280537 GLB1L MIR153-1 SCYGR3 DNER ITM2C
AC009407.1 RNU1-93P ALPI SH3BP4 UBE2F-SCLY FAM110A AL117335.1 CDS2 PCNA AL080248.1 FLRT3 DSTN ZNF133 DTD1 ENSG00000283123 POFUT1 SNTA1 NCOA6 CPNE1 RBM12 MTCL2 KIAA1755 ENSG00000285144 LOC149684 JPH2
R3HDML-AS1 STK4 STK4-DT SLPI SYS1 SYS1-DBNDD2 PLTP UBE2V1 CEBPB PELATON ENSG00000130703 LINC00659 TCFL5 AL117379.1 ARFRP1 ZGPAT AL355803.1 OPRL1 RGS19 ASMER1 AJ009632.2 LTN1 USP16 AF129075.2 AF124730.1
RN7SL678P LINC00114 ENSG00000205622 TFF3 RNU6-859P ENSG00000288593 ENSG00000274225 ENSG00000289857 USP18 CLTCL1 ENSG00000287146 ZNF280A ENSG00000224277 SLC2A11 AP000350.5 SPECC1L SPECC1L-ADORA2A ENSG00000289489 HSCB SEC14L4 DRG1 PISD EIF3D ANKRD54 MIR658
AL021707.3 AL021707.5 PRR5-ARHGAP8 ENSG00000235159 ENSG00000289044 TBC1D22A SYCE3 RABL2B RPL23AP82 SRGAP3-AS3 BRPF1 IL17RC ENSG00000288550 IRAK2 GHRL RAF1 ENSG00000290072 SGO1 ENSG00000231304 RARB AC097359.3 SLC25A38 EIF1B ENTPD3-AS1 ULK4
KIAA1143 KIF15 CRIPTO ZNF589 CELSR3 NDUFAF3 DALRD3 MIR191 QRICH1 ENSG00000290315 QARS1 USP4 SLC38A3 DCAF1 POC1A RFT1 FAM86DP LINC02018 ENSG00000243694 GBE1 RIOX2 C3orf85 ZBTB20-AS3 SLC15A2 AC022336.2
RPN1 RAB7A ENSG00000249846 MRAS ENSG00000242244 MRPS22 HLMR1 AC108751.4 COMMD2 ENSG00000239941 LEKR1 LINC00880 AC069243.1 ANAPC15P2 NAALADL2 TBL1XR1 FXR1 MCCC1 KLHL6-AS1 KLHL24 HRG ENSG00000234076 CCDC50 ENSG00000229155 LOC102724877
ATP13A3 ENSG00000233058 TFRC PCGF3-AS1 TMEM175 GAK SPON2 FAM86EP ENSG00000253917 ZNF518B TAPT1-AS1 CLRN2 NCAPG DCAF16 PACRGL KCNIP4 ARAP2 ARAP2-AS1 ENSG00000231707 ENSG00000250568 GUF1 ATP10D ENSG00000286294 OCIAD1 SRD5A3-AS1
SRP72 ENSG00000289393 ENSG00000248547 RUFY3 DCK LOC107986208 ANKRD17 ANKRD17-DT ALB G3BP2 SDAD1 CXCL9 AC034139.1 SOWAHB EIF4E UBE2D3 PPA2 PAPSS1 SGMS2 LEF1-AS1 ELOVL6 CAMK2D TRAM1L1 METTL14 MAD2L1
ENSG00000250938 TRPC3-AS1 HSPA4L RAB33B RAB33B-AS1 UCP1 ENSG00000235606 TLR2 LINC02275 FBXO8 DCTD MIR4455 KLKB1 ENSG00000249539 SLC9A3-OT1 MIR4277 RNU6-1079P ENSG00000250767 ENSG00000248461 GHR ENSG00000225940 PLK2 PDE4D-AS1 ENSG00000251682 ENSG00000229666
KGD4 OCLN AC116337.4 LOC124900204 ZFYVE16 ENSG00000289317 ANKRD34B LOC105379051 ENSG00000250362 ERAP2 RIOK2 AC008883.3 FER MAN2A1 DCP2 TNFAIP8 SNCAIP-AS3 SNX24 SLC22A5 MIR3936HG ENSG00000197536 KIF3A PPP2CA MIR3661 ENSG00000270177
ENSG00000272772 JADE2 LECT2 ETF1 ENSG00000289155 NRG2 VTRNA1-2 ENSG00000288892 ENSG00000228737 DCTN4 CNOT8 GEMIN5 HAVCR2 MED7 MIR3142HG RARS1 RANBP17 ENSG00000253213 NSG2 AC011333.1 ENSG00000250256 ENSG00000279821 B4GALT7 ENSG00000278965 ENSG00000250222
SERPINB9 ECI2-DT ENSG00000288860 ENSG00000203498 RPL29P1 EEF1E1 LOC105374910 ENSG00000265818 ENSG00000285219 ENSG00000233656 H2BC5 ENSG00000289117 H4C9 ENSG00000290032 H4C11 ENSG00000176933 ENSG00000227262 HLA-K LINC02569 MUC22 HCG27 AL662844.4 HLA-C ENSG00000288813 BAG6
ILRUN-AS1 SNRPC FKBP5 RNU1-88P ZFAND3 ZFAND3-DT PEX39 GTPBP2 AL157371.1 LINC02537 PKHD1 IL17F ENSG00000218363 ENSG00000218261 SCAT8 RIMS1 ENSG00000229862 TMEM30A-DT TTK KRT18P64 SNHG5 LOC124901355 MAP3K7 MIR2113HG LOC105377918
RNU6-1106P MTRES1 RPS24P12 Z98742.1 RPL7P28 AMD1 DCBLD1 TRMT11 KIAA0408 STX7 VNN2 MAP3K5 NHSL1 UTRN AL450344.3 SYNJ2 AL109933.1 MAP3K4-AS1 ENSG00000146521 AL009178.3 AL049612.1 FAM120B LINC03014 LINC03015 LOC105375118
MAD1L1 LOC107986760 AMZ1 AC072054.1 RNU6-215P ENSG00000271253 TSPAN13 AGR2 SNX13 ENSG00000279048 RAPGEF5 IL6 ENSG00000289053 HIBADH WIPF3 MATCAP2 MPLKIP SUGCT GCK PPIA ENSG00000224547 LOC105375268 ZPBP ENSG00000287521 SUMF2
ZNF107 TRIM50 HIP1 ENSG00000289059 APTR CYP51A1 CYP51A1-AS1 RNU6-10P PON1 PDK4 ARPC1A ENSG00000284292 LOC105375421 TRIM4 GJC3 AC004522.3 MOSPD3 GNB2 EPHB4 SRRT PRKRIP1 NAMPT AC005050.3 CBLL1 CBLL1-AS1
ENSG00000287829 LINC02476 ENSG00000227371 GARIN1B LINC-PINT MIR6509 ENSG00000290805 CREB3L2-AS1 UBN2 ENSG00000270512 RAB19 AC004918.4 CASP2 ENSG00000231840 FASTK NCAPG2 LINC02950 ERI1 RNA5SP256 NAT2 SORBS3 ADRA1A POFUT3 MIR4469 RNA5SP531
CLXN ENSG00000286878 RB1CC1 ENSG00000288818 AC068389.1 LINC00251 CRH AC021785.1 RPL7 AC111149.2 ELOC HNF4G TPD52 ENSG00000280193 TSPYL5 MTDH AP002982.2 NIPAL2 PABPC1 NCALD AC108136.1 MRS2P1 ENSG00000253111 AC083843.2 ENSG00000289405
LINC02055 LOC105375781 ZFP41 ENSG00000264668 ENSG00000227835 JAK2 LURAP1L-AS1 DMRTA1 ENSG00000284418 AL451137.2 NDUFB6 SPINK4 AQP7 TLN1 TOMM5 ENSG00000256966 ZNG1E ENSG00000229814 NAA35 ENSG00000287750 SPIN1 LINC03062 BICD2 BAAT ZNF189
MRPL50 CDC26 AL162727.1 AKNA LOC107987014 CNTRL RAB14 RBM18 MRRF RABGAP1 ENSG00000286718 CRB2 ST6GALNAC4 EEIG1 PKN3 AL161785.2 ASB6 ASS1 NUP214 FAM78A ENSG00000289000 POMT1 SLC2A6 NACC2 PHPT1
STPG3 TOR4A ARRDC1 ENSG00000283411 ARRDC1-AS1 AKAP17A ENSG00000169084 ZBED1 PNPLA4 ENSG00000285679 AC003685.1 ENSG00000225076 ENSG00000288980 AL121578.3 ENSG00000236751 OTUD5 ENSG00000288908 TFE3 HSD17B10 APEX2 LAS1L HEPH LL0XNC01-250H12.3 TCEAL1 ENSG00000225728
ASS1P5 GRIA3 OCRL SLC25A14 ENSG00000238188 F9 ENSG00000063587 PLXNB3 ATP6AP1 ATP6AP1-DT FAM3A MPP1 ENSG00000234620 INTS11 CPTP ENSG00000289610 PRXL2B AL365330.1 LRRC47 RNF207 ENSG00000226944 ENSG00000227634 ENSG00000233268 UBE4B ENSG00000253086
ENSG00000238173 CLCN6 KAZN ENSG00000235084 ENSG00000237301 ENSG00000224321 FBXO42 ARHGEF10L MIR1290 FAM43B AL031005.2 ALPL LINC00339 LINC01635 ENSG00000289694 KDM1A TEX46 PNRC2 IL22RA1 AL445648.1 SYF2 AL031432.4 EXTL1 ENSG00000289452 ZDHHC18
NUDC WDTC1 EPB41 MATN1-AS1 ENSG00000232768 FABP3 COL16A1 AL031602.2 YRDC FHL3 UTP11 EXO5 ENSG00000238287 CITED4 GUCA2B ENSG00000288955 CDC20 CDC20-DT SZT2-AS1 MIR6735 KDM4A ENSG00000284989 SLC6A9 TMEM69 CYP4A22
PDZK1IP1 RPL21P24 ENSG00000290102 RNF11 LINC01562 ZYG11A ENSG00000235563 ENSG00000279049 TM2D1 ATG4C AL162400.3 DIRAS3 ARL5AP3 LINC01360 ENSG00000224493 ZZZ3 NEXN AL035706.1 PRKACB ENSG00000271576 CTBS ENSG00000284882 GBP3 GBP7 GBP1P1
LRRC8B GFI1 EVI5 TMED5 CCDC18 LINC01761 PLPPR4 AGL DBT ENSG00000230287 LOC101928334 VAV3 SLC25A24 AL359258.2 ENSG00000280186 RBM15-AS1 PROK1 CEPT1 DRAM2 KCND3 PPM1J ENSG00000261595 ENSG00000229020 SLC16A1 MTND5P20
MAN1A2 WDR3 GDAP2 HAO2 HAO2-IT1 ENSG00000249798 HMGCS2 NOTCH2P1 RNVU1-14 AC245014.3 CHD1L H2BC21 H2AC21 ANP32E APH1A AL391069.1 S100A9 S100A14 CRTC2 LTAP1 EFNA4 EFNA4-EFNA3 SLC50A1 GBA1 ASH1L
MSTO1 KHDC4 SLC25A44 MEF2D OR10J9P ENSG00000271890 IGSF9 IGSF8 DEDD FCGR3A HSD17B7 PBX1 MGST3 ENSG00000215838 AL358115.1 ENSG00000272205 CCDC181 SCYL3 LOC646804 FMO3 AL137796.1 SNORA63 FAM20B ENSG00000270443 RNU7-183P
RO60 UCHL5 CFHR3 CFHR5 AC097065.2 NAV1 ENSG00000223774 TIMM17A RABIF AL592146.1 NFASC RBBP5 DSTYK NUAK2 RPS14P1 FCAMR C1orf116 YOD1 ENSG00000259815 HSD11B1-AS1 LOC124904503 NTRAS LPGAT1 LPGAT1-AS1 ENSG00000233626
RPL23AP18 PROX1-AS1 AL606537.1 SMYD2 CENPF RRP15 RNA5SP76 HLX HLX-AS1 ENSG00000289142 LINC02817 AL360013.3 LOC105372937 ENSG00000227925 LINC02257 BROX AIDA DISP1 LOC102723834 AC099066.1 H3-3A ENSG00000289348 ENSG00000287627 COQ8A RHOU
ENSG00000288862 TSNAX TSNAX-DT TSNAX-DISC1 ENSG00000287856 ENSG00000228044 AL160408.5 ENSG00000229291 MTR AL590490.1 GREM2 ENSG00000238085 ENSG00000225401 LINC02897 ZMYND11 NET1 LINC02649 USP6NL USP6NL-AS1 RN7SL198P NMT2 LOC124902392 APBB1IP ENSG00000236894 ENSG00000232624
SVIL LOC124902403 ZNF438 EPC1-AS1 ITGB1-DT AL353600.1 LOC105378268 ENSG00000230555 DEPP1 ZFAND4 MSMB ENSG00000270541 TFAM FAM13C EGR2 TATDN1P1 SUPV3L1 HK1 AC022392.1 ANXA7 PPP3CB PPP3CB-AS1 AC024603.1 ENSG00000233871 ENSG00000229616
ANXA11 ADIRF ENSG00000271573 ENSG00000228055 ENSG00000231569 ENSG00000237205 IFIT5 SLC16A12 ENSG00000214549 IDE KIF11 HHEX NOC3L PDLIM1 BLNK ENSG00000235677 RRP12 HOGA1 ENSG00000249967 BLOC1S2 OLMALINC NDUFB8 ENSG00000255339 LZTS2 CUEDC2
NEURL1-AS1 ADD3-AS1 MIR4680 AFAP1L2 GFRA1 PRDX3 RPS8P4 ENSG00000232334 ZRANB1 AL731577.1 EDRF1-DT MKI67 MIR3944 AL161645.1 ENSG00000288681 DUSP8 KRTAP5-AS1 CD81 KCNQ1 ENSG00000230593 TRIM34 TRIM3 AC025300.1 AC013762.1 C11orf58
RPS13 LDHA E2F8 NAV2-AS5 NAV2 NAV2-AS3 GAS2 RNA5SP338 ENSG00000254819 MIR8087 METTL15 ARL14EP ARL14EP-DT ELP4 IMMP1L SLC1A2-AS1 ACCS ARFGAP2 KBTBD4 NDUFS3 ENSG00000290402 RTN4RL2 SELENOH ENSG00000254786 DTX4
PATL1-DT TMEM132A TMEM138 CYB561A3 ASRGL1 AP003306.2 SNORA57 CSKMT ENSG00000255432 C11orf98 UQCC3 UBXN1 STX5 STX5-DT SNHG1 SNORD25 SNORD26 LGALS12 PLAAT3 RNU6-45P FLRT1 AP000721.2 DNAJC4 RASGRP2 PPP2R5B
TM7SF2 AP003068.1 NEAT1 ENSG00000278144 ENSG00000279243 EHBP1L1 ENSG00000289339 ENSG00000290026 MIR4489 AP5B1 C11orf68 RIN1 B4GAT1-DT BBS1 RBM14 RBM14-RBM4 RBM4 TOP6BL ANKRD13D RAD9A ENPP7P7 MIR4691 AP003555.2 RNU6-1175P ENSG00000254417
AP000879.2 PPFIA1 ENSG00000289074 DHCR7 ART2BP FCHSD2 ENSG00000256148 C2CD3 PPME1 POLD3 DGAT2 DGAT2-DT UVRAG ENSG00000255115 KCTD14 CREBZF SYTL2 PICALM RNU6-560P AP003059.1 SNORD6 SNORA1 SNORA8 SNORD5 PANX1
ENSG00000250519 CWC15 KDM4D CCDC82 JRKL YAP1-DT SLC35F2 POGLUT3 ENSG00000289465 ALG9 CRYAB TIMM8B SDHD ENSG00000255292 IL18 ZW10 RBM7 C11orf71 ENSG00000255663 AP000462.1 AP003174.1 BUD13 BUD13-DT CEP164 AP000892.1
MPZL2 ENSG00000280032 ATP5MG AP001267.1 ENSG00000285827 ENSG00000254621 SC5D SLC5A4P1 ESAM-AS1 ROBO3 DCPS TIRAP-AS1 ST3GAL4 NFRKB AC026369.2 RAD52 ERC1 AC004803.1 AC004672.2 DYRK4 GAU1 TNFRSF1A NOP2 CHD4 ENSG00000285238
ENSG00000289303 C1R ENSG00000290059 FAM86FP AC092745.5 ENSG00000256937 GPRC5A LINC01559 ART4 DERA ENSG00000255892 IAPP AC008250.1 ETNK1 ETNK1-DT ENSG00000255921 DNAI7 ETFRF1 ENSG00000279173 LOC124902904 ERGIC2 CAPRIN2 LINC00941 AC010198.1 SINHCAF
RESF1 ENSG00000255760 ENSG00000244743 LOC100419293 SLC38A2 ENSG00000257906 SLC48A1 AC004466.2 ENSG00000269514 ZNF641 AC090115.1 DDX23 AQP6 ATF1 TFCP2 SLC4A8 SLC4A8-AS1 KRT5 IGFBP6 ATP5MC2 IKZF4 MYL6B ENSG00000285528 NACA SHMT2
AC137834.2 SLC16A7 RPL14P1 AC084357.2 XPOT ENSG00000255866 ZFC3H1 THAP2 OSBPL8 ENSG00000257526 CSRP2 AC124784.1 PAWR ENSG00000258048 LIN7A ENSG00000258026 ALX1 AC079598.1 LINC02404 MTCH2P2 UBE2N ENSG00000289510 NR1H4 ARL1 AC010205.1
NT5DC3 ENSG00000257327 SLC41A2 ABTB3 CORO1C AC087893.2 ENSG00000256262 RAD9B ENSG00000278993 MAPKAPK5 MAPKAPK5-AS1 ENSG00000292259 ENSG00000229186 SDS ENSG00000258244 AC009804.2 AC125603.1 SPRING1 RNFT2 GCN1 POP5 SETD1B LINC01089 RSRC2 KNTC1
CDK2AP1 SBNO1-AS1 ATP6V0A2 ENSG00000278866 PIWIL1 STX2 EP400P1 FBRSL1 MPHOSPH8 TNFRSF19 SPATA13 LOC105370295 ENSG00000218198 SLC46A3 AL161893.1 FRY ENSG00000288767 SPART-AS1 RLIMP1 ENSG00000229473 WBP4 CCDC122 LACC1 NRAD1 ENSG00000230731
SLC25A30 ENSG00000251015 CAB39L DLEU2 VPS36 ENSG00000276208 ENSG00000279754 COMMD6 FBXL3 MYCBP2-AS1 AL354811.1 ENSG00000289878 IPO5 RN7SKP8 ENSG00000203441 ENSG00000270632 TMTC4 ENSG00000289594 RNU1-24P TPP2 ENSG00000236053 ENSG00000229792 AL355974.2 ENSG00000289010 NAXD
NAXD-AS1 ANKRD10 AL442128.2 AL353704.1 TMEM255B RNASE11 RNASE11-AS1 LOC101929718 ARHGEF40 METTL3 ENSG00000211829 ABHD4 AC243965.2 RNF212B PPP1R3E ENSG00000258887 ENSG00000259334 PCK2 REC8 RABGGTA AL096870.6 AL096870.8 LINC02293 ARHGAP5 ENSG00000258655
EAPP PPP2R3C PRORP ENSG00000258790 NFKBIA ENSG00000257720 ENSG00000259121 AL139099.1 SAV1 ENSG00000289866 AL079307.2 STYX RPS3AP46 GCH1 PPM1A TRMT5 SLC38A6 ENSG00000279633 MTHFD1 ENSG00000258967 SLC39A9 SLC10A1 TTC9 AC004828.1 ACOT6
AC005519.1 NPC2 ISCA2 FCF1 AREL1 PGF NEK9 AL049780.2 TTLL5 ERG28 CIPC ENSG00000259164 ZC3H14 RN7SKP107 NRDE2 PPP4R3A ENSG00000258615 ENSG00000258691 LINC02325 LOC105370654 EML1 ENSG00000271198 MIR654 MIR300 MIR376B
MIR376A2 MIR376A1 AL118558.3 ENSG00000289482 RCOR1 RPL17P4 TRMT61A ENSG00000260285 KLC1 ATP5MJ CDCA4 PACS2 BRF1 ENSG00000276141 ENSG00000290399 ENSG00000261635 ENSG00000278621 AC013356.3 PPP1R14D STARD9 TMEM62 CCNDBP1 AC068724.1 LOC124903478 TRIM69
RNU6-953P ENSG00000259354 DUT GALK2 RNA5SP395 AC020891.3 DMXL2 LYSMD2 LOC101928499 ZNF280D AC025271.4 AC092756.1 ICE2 RORA-AS1 RPS27L USP3-AS1 CSNK1G1 ZNF609 DPP8 LCTL ENSG00000242634 IQCH ENSG00000259215 CLK3 AC100835.1
CYP1A2 ENSG00000290666 CIB2 TLNRD1 ENSG00000277782 ENSG00000286488 UBE2Q2P2 POLG POLG-DT WDR93 PEX11A ZNF710-AS1 U7 RN7SL346P ENSG00000225193 AC021422.1 RCCD1 ENSG00000258384 ENSG00000289066 AC108457.1 ARRDC4 LINC02251 MRPL28 MCRIP2 ANTKMT
NDUFB10 NHERF2 NTHL1 TSC2 MIR1225 TRAF7 SNORD60 SNHG19 ENSG00000281010 ENSG00000260778 ZNF205 AC025283.2 ZNF597 CREBBP LINC01569 GLIS2-AS1 HMOX2 NMRAL1 MGRN1 UBN1 GLYR1 AC012178.1 ENSG00000261617 AC131649.1 TVP23A
SOCS1 U95743.1 LINC03107 PARN ABCC6P2 ENSG00000290943 MPV17L ENSG00000261130 MARF1 NDE1 ARL6IP1 ENSG00000260342 COQ7 COQ7-DT VPS35L KNOP1 UMOD THUMPD1 ABCA15P ENSG00000283421 EEF2K LCMT1 LCMT1-AS1 RABEP2 ENSG00000289080
ENSG00000284685 AC009093.6 PAGR1 ENSG00000281348 GDPD3 ZNF768 ENSG00000260113 FUS NETO2 ENSG00000260281 LONP2 SIAH1 SYNAGE ENSG00000279842 AC027688.2 TOX3 MIR3935 AC026461.3 ENSG00000260148 CIAPIN1 COQ9 AC018552.2 ENSG00000261234 BEAN1 ACD
ENSG00000261864 AC020978.4 TERF2 WWP2 COG4 SF3B3 AC009097.3 SNORD71 DHX38 TXNL4B ENSG00000279757 AC116667.1 CFDP1 TMEM170A ENSG00000261717 LINC02131 LINC01229 ENSG00000278985 MBTPS1 ENSG00000260018 ZDHHC7 GSE1 IRF8 MAP1LC3B AC138028.6
RPL13 DRC4 RPH3AL ENSG00000262294 VPS53 LOC101927727 OVCA2 AC090617.10 METTL16 TAX1BP3 ENSG00000263219 AC004771.4 AC087500.2 BCL6B GABARAP CHRNB1 TNFSF12 TNFSF12-TNFSF13 RNF227 PFAS AC005277.1 MGC12916 RNU6-862P DRC3 TOM1L2
ENSG00000279428 ALKBH5 EVPLL ENSG00000235546 KSR1 POLDIP2 VMA12 ENSG00000258924 SEBOX SARM1 H3P41 BLTP2 NF1 ENSG00000264458 MYO1D MYO1D-DT AP2B1 ENSG00000267592 LOC100287808 CDK12 TCAP GSDMA IGFBP4 KRTAP3-4P KRT15
HSPB9 MLX BECN1 MIR6781 ENSG00000279602 KANSL1 KANSL1-AS1 ITGB3 ENSG00000259753 AC018521.6 AC004477.3 SPOP ENSG00000249176 AC009720.1 ACSF2 ENSG00000278963 SPAG9 SCPEP1 MRPS23 ENSG00000279069 SRSF1 ENSG00000266086 ENSG00000290039 TRIM37 LOC124904039
ENSG00000266473 LOC124900398 C17orf58 WBP2 ENSG00000267518 AC015802.1 LOC122455342 PGS1 LINC01978 CARD14 LINC03048 ACTG1 ENSG00000289182 NPLOC4 SLC25A10 ENSG00000262831 P4HB RAC3 DCXR DCXR-DT ENSG00000266575 LINC00668 ANKRD12 AP005271.1 AP001198.2
LDLRAD4-AS3 RN7SL362P RNMT MIMS1 MIR133A1 AC103987.2 TTC39C AC090772.1 IMPACT SS18 CDH2 ENSG00000289619 DSG2 AC021549.1 LRRC37A7P ENSG00000289064 MEP1B ZNF397 ARK2C MIR4527HG MIR4743 SMUG1P1 MRO SMAD4 ENSG00000289868
MIR122HG ENSG00000252284 ENSG00000288800 RELCH PIGN ENSG00000264444 RPS2P6 ENSG00000288828 CNDP2 ZNF516 ZNF516-DT CCND3P2 PLPP2 ENSG00000266933 KISS1R ENSG00000248015 SF3A2 SGTA ZNF555 TLE6 KF456478.1 HMG20B APBA3 MRPL54 EBI3
PLIN4 PLIN3 VMAC ENSG00000267314 AC011471.2 RAB11B RAB11B-AS1 C3P1 ICAM1 ATG4D CARM1 SMARCA4 MIR6886 ENSG00000267174 EPOR ZNF491 AC008543.5 WDR83OS ENSG00000269590 AC018761.2 DNASE2 AC020934.2 RFX1 AC022098.4 WIZ
ENSG00000267594 ENSG00000279977 TMEM38A BABAM1 ENSG00000269307 COLGALT1 JAK3 ARRDC2 LRRC25 KXD1 ENSG00000064489 RFXANK ENSG00000213999 BORCS8 ZNF254 AC092279.1 ENSG00000266910 ENSG00000267692 LRP3 AC008738.7 AC010504.1 ZNF302 SCGB2B2 ENSG00000279329 GRAMD1A
ENSG00000269303 ZNF461 ZNF790 ZNF527 PSMD8 ECH1 IFNL4 BLVRB ENSG00000268975 ENSG00000171570 CYP2B7P CYP2S1 TMEM91 ENSG00000255730 LYPD4 ENSG00000268643 CEACAM1 ZNF222 ENSG00000267022 ENSG00000267144 ENSG00000267173 ZNF285 ENSG00000236807 LOC124900431 ENSG00000224916
APOC4 FOSB PPM1N IGFL4 NPAS1 LOC124904731 ENSG00000278999 AC008403.3 SEC1P MAMSTR PPP1R15A NUCB1 LHB RPS11 FUZ ZNF350 ZNF616 PRPF31 TFPT MIR6805 U2AF2 ZNF470 ZNF470-DT ZNF256 ZNF274
RSAD2 GRASLND LOC105373411 AC093904.1 ITGB1BP1 AC104794.3 KLF11 LINC01954 ENSG00000214657 MYCN AC008164.1 SMC6 MATN3 AC023137.1 LOC124900541 ENSG00000233747 POMC ENSG00000229122 NRBP1 LINC01460 LOC105374378 MRPL33 ENSG00000277035 PPP1CB YPEL5
RASGRP3 AC007391.3 CDC42EP3 CYP1B1-AS1 ENSG00000271443 ASS1P2 ENSG00000236533 THADA C1GALT1C1L LRPPRC ENSG00000288707 LINC01833 ENSG00000274547 ENSG00000233829 ATP6V1E2 AC093732.2 ENSG00000201010 PPP1R21 ENSG00000272663 ENSG00000225842 LOC105369165 PRORSD1P ENSG00000228872 ENSG00000289943 ENSG00000288932
ENSG00000273763 ACTR2 LOC105369167 RN7SL635P PNO1 DNAAF10 ENSG00000283586 C2orf42 LINC01143 ANKRD53 ZNF638 SPR AC012366.1 FBXO41 LINC01809 EIF2AK3-DT ENSG00000287362 ZNF892 ENSG00000289370 TMEM131 TBC1D8 TBC1D8-AS1 LINC02946 ENSG00000240935 ENSG00000291125
SULT1C2 MALL NPHP1 MTLN ENSG00000231747 AC110769.1 DPP10 DPP10-AS1 ENSG00000236255 LOC102723413 STEAP3-AS1 EPB41L5 RALB TEX51 IWS1 UGGT1 ENSG00000289982 NCKAP5 SFXN4P1 LOC105373682 NR4A2 ACVR1 CCDC148 PKP4 ITGB6
PSMD14-DT DPP4 AC019197.1 SPC25 ABCB11 DHRS9 CFAP210 PDK1 ENSG00000225205 RNU6-763P LNPK HOXD3 MTX2 GULP1 NABP1 ENSG00000288900 AC104823.1 ENSG00000244301 ENSG00000290905 BZW1 BZW1-AS1 TRAK2 NOP58 RAPH1 CREB1
ENSG00000223725 AC083900.1 IDH1-AS1 LANCL1 LOC100420775 CNPPD1 RETREG2 FAM124B SP100 CAB39 COPS7B UGT1A9 UGT1A4 SPP2 ENSG00000279218 MIR4269 LINC02991 THAP4 ZCCHC3 CSNK2A1 CKAP2LP1 LOC100289473 ENSG00000274949 RNF24 HAO1
ENSG00000182621 SPTLC3 BANF2 SNX5 MGME1 AL160411.1 ENSG00000279082 LOC284788 PYGB TSPY26P NOL4L BPIFB1 RALY RALY-AS1 TRPC4AP RBM39 ENSG00000289872 NDRG3 DSN1 AL109614.1 LBP ENSG00000229976 Z98752.1 IFT52 Z98752.4
ENSG00000283142 LOC101929863 SLC2A10 LOC101927377 ENSG00000289329 SULF2 AL357558.3 DDX27 SNAI1 RIPOR3-AS1 ADNP ENSG00000232465 RTF2 GCNT7 AL109806.2 RAE1 AL354984.1 GNAS CTSZ CDH26 MTG2 ENSG00000289537 SLC17A9 TPD52L2 ENSG00000288536
LOC105369292 AP001172.2 ENSG00000226580 C21orf91 AP000431.2 ADAMTS1 RWDD2B LINC00189 MIS18A URB1 ENSG00000256073 PAXBP1 EPCIP-AS1 IFNGR2 SETD4 ENSG00000236677 ENSG00000230212 AP000692.2 ENSG00000231231 MX1 SLC19A1 RPL31P62 RN7SL843P BCL2L13 ATP6V1E1
TXNRD2 MIR3618 PRODHLP ENSG00000284130 YDJC MAPK1 ENSG00000237428 IGLV7-43 RPS10P30 GUSBP11 ENSG00000290440 CABIN1 LOC124905092 ZNRF3 KREMEN1 AC004882.3 HORMAD2 HORMAD2-AS1 EIF4ENIF1 AL096701.4 TIMP3 RBFOX2 APOL3 APOL4 FOXRED2
ENSG00000201078 ENSG00000100101 NOL12 PICK1 PLA2G6 DDX17 JOSD1 RPS19BP1 SGSM3 RPL4P6 ST13 XPNPEP3 CCDC134 SREBF2 CYP2D6 RRP7A LINC01639 SAMM50 AL008718.3 ENSG00000231711 CERK ALG12 CRELD2 BX539320.1 AL022328.1
NCAPH2 LMF2 MAPK8IP2 TRNT1 CRBN THUMPD3 AC026191.1 VGLL4 ENSG00000223398 SH3BP5 ENSG00000249786 AC090945.1 UBE2E1 ENSG00000265028 ENSG00000275227 NGLY1 OXSM ACVR2B EXOG ZNF621 AC104187.1 LRRC2 ALS2CL SNORD13P3 SPMIP3P1
SCAP CCDC51 TMA7 PFKFB4 IP6K2 GMPPB RAD54L2 ENSG00000272762 SNORD19 ENSG00000252787 ENSG00000280904 ITIH1 ENSG00000174840 AC092418.2 AC137936.1 DNASE1L3 RPL10AP6 THOC7-AS1 SLC25A26 EOGT ENSG00000244513 TMF1 LINC00877 MIR3923 ENSG00000242195
AC092825.1 ENSG00000288848 HHLA2 CIP2A DZIP3 MORC1 NECTIN3 C3orf52 SLC9C1 USF3 LRRC58 BTNL12P EAF2 IQCB1 PARP14 HSPBAP1 ITGB5 SLC12A8 AC092902.2 LOC105374088 AC063919.1 KLF15 LOC124906280 DNAJC13 RNU6-678P
SLCO2A1 LOC102724019 STAG1 SLC35G2 ESYT3 ENSG00000249540 GK5 U2SURP U2SURP-AS1 AGTR1 CP LINC01214 AADAC LOC102724289 RAP2B AC117394.2 ENSG00000289885 PLCH1 TIPARP LINC02029 PDCD10 SERPINI1 LRRC31 SLC2A2 TNFSF10
PARL RPSAP31 ENSG00000283765 EEF1AKMT4 EEF1AKMT4-ECE2 RPL4P4 SENP2 AC092941.1 MIR28 FGF12-AS1 LINC02037 ENSG00000214145 FAM151AP1 LOC124909475 ZDHHC19 SLC51A PCYT1A ZNF141 ENSG00000251535 AC079140.6 CTBP1 NSD2 NELFA ENSG00000249006 POLN
HAUS3 ENSG00000290263 FAM193A SH3BP2 ADD1 ENSG00000216560 MAN2B2 GRPEL1 LINC02360 ENSG00000286280 SLIT2 ATP5MGP3 PGCKA1 RELL1 ENSG00000280015 KLB ENSG00000289761 FRYL DCUN1D4 LINC02480 COMMD5P1 LOC100506444 ENSG00000250815 PDGFRA LINC02260
TMEM165 CLOCK POLR2B AC093725.2 CENPC LOC100422188 UGT2B10 ENSG00000251685 SLC4A4 GC PPBPP1 SCARB2 ENSG00000289379 FRAS1 C4orf36 AFF1 AC019131.1 SLC9B1 AC096577.1 DKK2 LEF1 CASP6 LRIT3 TIFA UGT8
ENSG00000249244 SPRY1 ENSG00000282855 LINC02615 NDUFC1 NAA15 ENSG00000201533 ANAPC10 ABCE1 ENSG00000285713 ENSG00000250357 FHDC1 MND1 GASK1B ENSG00000289999 TMA16 ENSG00000279384 ENSG00000251171 CLCN3 HPF1 STOX2 RN7SL28P AC084871.1 ENSG00000289197 TLR3
FRG1 FRG1-DT SDHA CCDC127 ENSG00000286001 ENSG00000248925 PDCD6 PDCD6-AHRR ADAMTS16 ADAMTS16-DT AC027335.1 UQCRBP3 RETREG1 RETREG1-AS1 C9 ANXA2R PELO-AS1 IL6ST IL6ST-DT ENSG00000248727 LINC03122 AC010273.3 AC010273.2 CCNB1 MARVELD2
MCCC2 ENSG00000251604 ANKDD1B POC5 FAM151B FAM151B-DT ENSG00000248192 RASA1 ENSG00000249514 AC123595.1 AC123595.2 AC099509.2 LNPEP AC009126.1 ENSG00000286839 TRIM36 ENSG00000249026 LOC124901048 LOX AC008669.1 CSNK1G3 ENSG00000288766 GRAMD2B FBN2 MIR4633
AC063976.1 RNA5SP192 ATP6V0E1P1 AC010307.3 VDAC1 AC008608.2 TCF7 CDKL3 AC109454.2 ENSG00000250564 C5orf24 MTND5P11 HNRNPA0 UBE2D2 AC113361.1 ENSG00000254363 VTRNA1-3 PCDHA8 PCDHGA10 DELE1 ENSG00000254099 ENSG00000289306 ENSG00000249363 TCERG1 MIR145
AC022100.1 RN7SKP232 G3BP1 ATOX1 LOC100652758 FAXDC2 SGCD GARIN3 ENSG00000244331 AC091979.2 EBF1 LINC02202 RNF145 GABRG2 WWC1 FGF18 SH3PXD2B LOC105377730 ENSG00000288737 ENSG00000253959 LINC01484 LINC01485 THOC3 FAF2 MXD3
LMAN2 RGS14 PRR7 ENSG00000246334 PDLIM7 FAM193B ENSG00000272459 ZFP2 SCGB3A1 ENSG00000280916 FARS2-AS1 AL031123.2 ELOVL2 ELOVL2-AS1 ENSG00000290062 AL022724.2 RNU6-793P ENSG00000271888 KDM1B ENSG00000289981 DCDC2 ARMH2 SLC17A1 SLC17A2 LINC02980
H1-2 H4C5 H2AC10P H2BC10 ENSG00000290789 HCG11 H4C12 ENSG00000287279 DDR1 TCF19 CCHCR1 VWA7 NEU1 WHR1 DXO CUTA ENSG00000216412 OARD1 PGC GNMT CRIP3 XPO5 POLH AL136131.2 AL136131.3
SLC29A1 SLC35B2 ENSG00000270761 GSTA1 GSTA4 FBXO9 LOC128031835 COL21A1 LMBRD1 FAM135A BCKDHB ENSG00000279022 LOC124900219 ENSG00000219702 PGM3 RWDD2A CYB5R4 TBX18 C6orf163 ENSG00000228506 USP45 ENSG00000216378 PRDM1 RTN4IP1 QRSL1
ENSG00000289020 LINC02532 FOXO3 LINC02518 ENSG00000287933 FAM184A EPB41L2 MED23 LOC100421775 VNN1 RPS12 ENSG00000213117 MYB TNFAIP3 HIVEP2 STX11 GINM1 CCDC170 ESR1 MTRF1L TFB1M AL355297.2 MIR4466 LOC100420839 AL627422.2
ENSG00000213073 AL162582.1 LPAL2 LPA PLG LOC112267969 ENSG00000286805 Z97205.1 PRR18 LOC107986669 ENSG00000280057 LOC441179 ERMARD AC093627.3 GPER1 TMEM184A IQCE MIR589 SNORA80D RAC1 DAGLB ENSG00000244167 ENSG00000236414 AHR LOC101927609
ENSG00000283321 ENSG00000236318 CDCA7L STK31 ENSG00000288962 HOXA4 AC004549.1 PRR15 ENSG00000290103 FKBP9 BBS9 ENSG00000228015 EEPD1 ENSG00000225739 EPDR1 ENSG00000259826 ENSG00000289403 MRPL32 STK17A LINC00957 ENSG00000285596 ENSG00000290758 DBNL ENSG00000288746 MIR6838
POLM COBL ENSG00000288798 ENSG00000280890 PHKG1 ERV3-1 CRCP TMEM248 ENSG00000291153 PMS2P4 AC005482.1 CLDN3 PMS2P3 ENSG00000227038 GSAP ENSG00000273341 GNAI1 ENSG00000105793 ENSG00000280440 AKAP9 PPP1R9A RNU7-188P LMTK2 PDAP1 BUD31
CYP3A5 AZGP1P1 ZNF3 GAL3ST4 ZCWPW1 LRCH4 FBXO24 RN7SL750P SLC12A9 SLC12A9-AS1 MYL10 ENSG00000290830 NAPEPLD ENSG00000228393 NAMPT-AS1 AC004917.1 MDFIC ENSG00000275359 SPAM1 ATP6V1F TMEM209 SSMEM1 MKLN1 MKLN1-AS STRA8
CREB3L2 AKR1D1 TRIM24 PARP12 RNU1-58P SSBP1 WEE2-AS1 ZYX MIR6892 CUL1 RNY3 PDIA4 ENSG00000244560 LOC155060 ENSG00000241134 TMUB1 PRKAG2 LOC105375587 LOC105375589 INSIG1-DT FAM87A FAM86B3P ENSG00000254367 MFHAS1 ENSG00000248538
LOC105379242 DEFB136 FAM86B1 AC145124.1 RPL9P20 PCM1 PIWIL2 SLC39A14 PEBP4 CHMP7 DOCK5 ENSG00000287185 CHRNA2 ZNF395 ENSG00000279041 DKK4 ENSG00000254131 SPIDR PCMTD1 ENSG00000228801 SOX17 ENSG00000253821 SDCBP KRT8P3 RRS1
RRS1-DT CSPP1 COPS5 TRAM1 LACTB2-AS1 LOC101927040 CA13 ENSG00000258256 WWP1-AS1 RMDN1 OSGIN2 TRIQK RPL34P18 RPS4XP10 DPY19L4 POP1 RIDA RPL19P14 RGS22 GRHL2 GRHL2-DT ENSG00000289048 RRM2B ENSG00000246263 DPYS
RSPO2 MED30 HAS2 TBC1D31 ATAD2 FER1L6-AS1 AC100871.2 RNF139 RNF139-DT ENSG00000253438 MYC LINC02912 ENSG00000254275 LOC124902022 CYRIB ADCY8 NAPRT ENSG00000279605 EEF1D SLC39A4 SLC33A2 C8orf33 RPS3AP54 RN7SL123P JKAMPP1

Transcription factor: HNF4A (hepatocyte nuclear factor 4 alpha)
